ATF7IP (Homo sapiens): relations recorded in curated interaction databases

ATF7IP interacts with A2M (BIND/HPRD) [PMID 15231748]; ACTB (BIND/IntAct/HPRD) [PMID 15231748]; ACTG1 (BIND/IntAct/HPRD) [PMID 15231748]; AP1B1 (BIND/HPRD) [PMID 15231748]; ARL14EP (IntAct/BioGRID) [PMID 28514442, 33961781, 35271311]; ARL16 (BioGRID) [PMID 35844135]; ATF7IP2 (BioGRID) [PMID 33961781]; CADM1 (BIND/IntAct/HPRD) [PMID 15231748]; CBX1 (BioGRID) [PMID 35271311]; CBX3 (BioGRID) [PMID 34079125]; CDH11 (BIND/IntAct) [PMID 15231748]; CDY2A (BioGRID) [PMID 33961781]; CDY2B (BioGRID) [PMID 33961781]; CEP250 (BIND/IntAct/HPRD) [PMID 15231748]; COL4A2 (BIND/IntAct/HPRD) [PMID 15231748]; CREB1 (IntAct/BioGRID) [PMID 20936779]; CREBBP (BioGRID) [PMID 28680062]; CRYAA (BioGRID) [PMID 33961781]; CSPG4 (BIND/IntAct/HPRD) [PMID 15231748]; DAXX (BioGRID) [PMID 33961781]; DISC1 (BIND/IntAct/BioGRID/HPRD) [PMID 12812986]; DMTF1 (IntAct/HPRD) [PMID 15231748]; DNM2 (BIND/HPRD) [PMID 15231748]; EHMT2 (IntAct/BioGRID) [PMID 32296183]; ELF4 (IntAct/BioGRID) [PMID 35140242].
ATF7IP interacts with EPG5 (IntAct) [PMID 15231748]; ERCC2 (BioGRID) [PMID 19106100]; ERCC3 (BioGRID) [PMID 19106100]; ERG (IntAct/BioGRID) [PMID 35140242]; ESR2 (BioGRID) [PMID 29509190]; EWSR1 (BioGRID) [PMID 24999758]; FLNB (BIND/IntAct/HPRD) [PMID 15231748]; FLT4 (BIND/IntAct/HPRD) [PMID 15231748]; FMR1 (IntAct) [PMID 31413325]; GMEB1 (BIND/IntAct/HPRD) [PMID 15231748]; GTF2E1 (BioGRID) [PMID 19106100, 26344197]; GTF2E2 (BioGRID/HPRD) [PMID 10777215, 19106100]; GTF2F1 (HPRD) [PMID 10777215]; GTF2H1 (HPRD) [PMID 10777215]; GTF2IRD1 (IntAct/BioGRID) [PMID 26275350]; H1-1 (IntAct/BioGRID) [PMID 30021884]; HEYL (BIND/IntAct/HPRD) [PMID 15231748]; HLA-B (IntAct/HPRD) [PMID 15231748]; HMGB1 (IntAct/BioGRID) [PMID 32867128]; HNF1A (IntAct/BioGRID) [PMID 35140242]; HNF1B (IntAct/BioGRID) [PMID 35140242]; HNF4A (IntAct/BioGRID) [PMID 35140242]; HOXA2 (IntAct) [PMID 35016035]; HSPB2 (BioGRID) [PMID 33961781]; HSPG2 (BIND/HPRD) [PMID 15231748].
ATF7IP interacts with IGHG2 (IntAct) [PMID 28514442]; KIF13A (BIND/IntAct/HPRD) [PMID 15231748]; KLF12 (IntAct/BioGRID) [PMID 35140242]; KLF3 (IntAct/BioGRID) [PMID 35140242]; KLF8 (IntAct/BioGRID) [PMID 35140242]; KRT38 (BioGRID) [PMID 33961781]; KRT7 (BIND/HPRD) [PMID 15231748]; LAMA4 (BIND/IntAct/HPRD) [PMID 15231748]; LAMA5 (BIND/IntAct/HPRD) [PMID 15231748]; LAMC1 (BIND/IntAct/HPRD) [PMID 15231748]; LSM6 (HPRD) [PMID 15231748]; LUC7L2 (BIND/IntAct/HPRD) [PMID 15231748]; MACF1 (BIND/IntAct/HPRD) [PMID 15231748]; MAD2L1 (BioGRID) [PMID 33961781]; MAPK3 (IntAct/BioGRID) [PMID 26496610]; MBD1 (BIND/BioGRID/HPRD) [PMID 12665582, 15691849, 16757475, 35831314]; MCAM (BIND/IntAct/HPRD) [PMID 15231748]; MED4 (IntAct/HPRD) [PMID 15231748]; MRI1 (BIND/IntAct/HPRD) [PMID 15231748]; MTRF1 (BioGRID) [PMID 33961781]; NAA40 (BioGRID) [PMID 33916271]; NCAPH (IntAct/BioGRID) [PMID 26496610]; NOMO1 (BIND/IntAct/HPRD) [PMID 15231748]; NOMO3 (HPRD) [PMID 15231748]; NPR1 (IntAct/HPRD) [PMID 15231748].
ATF7IP interacts with NUP43 (BioGRID) [PMID 37689310]; PAPPA (BIND/IntAct/HPRD) [PMID 15231748]; PAPPA2 (BIND/IntAct) [PMID 15231748]; PCDH1 (BIND/IntAct/HPRD) [PMID 15231748]; PEX6 (BIND/IntAct/HPRD) [PMID 15231748]; PIAS3 (IntAct/HPRD) [PMID 15231748]; PIAS4 (BioGRID) [PMID 33961781]; PKD1 (IntAct/HPRD) [PMID 15231748]; PLEKHB2 (BIND/IntAct/HPRD) [PMID 15231748]; PML (BioGRID) [PMID 23935871]; POLR1G (BioGRID) [PMID 34079125]; POLR2A (BioGRID) [PMID 19106100]; POLR2C (HPRD) [PMID 10777215]; POLR2D (HPRD) [PMID 10777215]; POLR2G (HPRD) [PMID 10777215]; PPP2R5B (BioGRID) [PMID 28514442]; PRR20A (BioGRID) [PMID 28514442, 33961781]; PRR20B (BioGRID) [PMID 28514442, 33961781]; PRR20C (BioGRID) [PMID 28514442, 33961781]; PRR20D (BioGRID) [PMID 28514442, 33961781]; PRR20E (IntAct/BioGRID) [PMID 28514442, 33961781]; PRSS8 (BIND/IntAct/HPRD) [PMID 15231748]; PSG3 (IntAct/HPRD) [PMID 15231748]; QRICH1 (HPRD) [PMID 15231748]; RASA4 (HPRD) [PMID 15231748].
ATF7IP interacts with RNF4 (BioGRID) [PMID 33961781]; RPL8 (BioGRID) [PMID 22939629]; RPS3A (BIND/IntAct/HPRD) [PMID 15231748]; RRBP1 (BIND/IntAct/HPRD) [PMID 15231748]; RYBP (IntAct/BioGRID) [PMID 26186194, 28514442, 33961781]; SAR1B (BioGRID) [PMID 35844135]; SECISBP2L (BIND) [PMID 15231748]; SENP3 (BIND/IntAct/HPRD) [PMID 15231748]; SETDB1 (BIND/IntAct/BioGRID/HPRD) [PMID 14536086, 15691849, 26186194, 26344197, 27732843, 28514442 and 2 more]; SLC12A4 (BIND/IntAct/HPRD) [PMID 15231748]; SMAD4 (BIND/IntAct/BioGRID/HPRD) [PMID 15231748, 21988832]; SOX5 (IntAct/BioGRID) [PMID 35140242]; SP1 (BIND/IntAct/BioGRID/HPRD) [PMID 10976766, 15691849, 16314315, 19106100]; SPTBN1 (BIND/IntAct/HPRD) [PMID 15231748]; SREBF2 (IntAct/BioGRID) [PMID 20936779]; STBD1 (BIND/IntAct/HPRD) [PMID 15231748]; STRN (BIND/HPRD) [PMID 15231748]; SUMO2 (BioGRID) [PMID 19394292, 32786267]; SUSD1 (BIND/IntAct/HPRD) [PMID 15231748]; SUV39H1 (IntAct/BioGRID) [PMID 28514442, 33961781]; SVEP1 (IntAct/HPRD) [PMID 15231748]; TADA3 (IntAct/BioGRID) [PMID 26186194, 28514442, 33961781]; TERF2IP (BioGRID) [PMID 34079125]; TFAP2A (IntAct) [PMID 24835590]; TNIP2 (BioGRID) [PMID 27609421].
ATF7IP interacts with TNNC2 (BioGRID) [PMID 33961781]; TRIM67 (BioGRID) [PMID 36215168]; TRIP12 (IntAct/HPRD) [PMID 15231748]; TTC3 (IntAct/HPRD) [PMID 15231748]; UBE2I (IntAct/BioGRID) [PMID 20936779]; VHL (IntAct/BioGRID) [PMID 28514442, 33961781]; VIRMA (BioGRID) [PMID 29507755]; YAF2 (IntAct/BioGRID) [PMID 28514442, 33961781]; YY1 (IntAct/BioGRID) [PMID 35140242]; ZBTB6 (IntAct/HPRD) [PMID 15231748]; ZMYM2 (BioGRID) [PMID 32891193]; ZNF174 (BioGRID) [PMID 33961781]; ZNF350 (IntAct/HPRD) [PMID 15231748]; ZNF518A (IntAct/HPRD) [PMID 15231748].
ATF7IP is in a complex with MBD1 (CORUM) [PMID 12665582, 15691849]; SETDB1 (CORUM) [PMID 14536086, 15691849].